reactive nitrogen species metabolic process
Rattus norvegicus, Gene Ontology annotations

The chemical reactions and pathways involving a reactive nitrogen species.

Identifier: GO:2001057
Synonyms: reactive nitrogen species metabolism; RNS metabolic process; RNS metabolism
Parent terms: is a metabolic process
Child terms with annotated genes: nitrate metabolic process (3); nitric oxide metabolic process (24)
Aspect: biological process
Evidence codes: ISO sequence orthology

Genes annotated directly (1):
- Prdx5 (peroxiredoxin 5): involved in, ISO

Further genes annotated to more specific terms (24):
Ahr, Ahrr, Arnt, Cps1, Cyb5b, Cyb5r3, Cygb, Cyp1a1, Cyp1b1, Mtarc1, Mtarc2, Nos1, Nos2, Nos3, P2rx4, Por, Ppara, Rora, Slc7a2, Slc7a6, Sod3, Spr, Tlr2, Tlr6
